# RNA absent from cell during cellular response to salt stress

Organism: Schizosaccharomyces pombe
Source: PomBase single-locus phenotype annotations

A cell phenotype observed in the vegetative growth phase of the life cycle in which the amount of RNA measured in a cell is too low to detect during a cellular response to salt stress. Total RNA or a specific RNA may be affected.

Genes whose perturbation gives this phenotype (5):
- sty1 (mitogen-activated protein kinase Sty1): sty1delta (deletion, transcript expression level) PMID:9136929
- wis1 (mitogen-activated protein kinase kinase Wis1): wis1delta (deletion, transcript expression level) PMID:10749922; wis1delta (deletion, transcript expression level) PMID:7657164
- wis4 (MAP kinase kinase kinase Wis4): wis4delta (deletion, transcript expression level) PMID:9450957
- win1 (MAP kinase kinase kinase Win1): win1-1 (unknown, Not assayed or wild type, transcript expression level) PMID:9450957
- atf1 (Atf-CREB family transcription factor Atf1): atf1delta (deletion, transcript expression level) PMID:12784644; atf1delta (deletion, transcript expression level) PMID:8824587

Identifier: FYPO:0003162
Synonyms: RNA absent from cell during cellular response to salt stress during vegetative growth; transcripts absent from cell during cellular response to salt stress; undetectable RNA level during cellular response to salt stress
Parent terms: is a decreased RNA level during cellular response to salt stress; is a RNA absent from cell during vegetative growth
